GOBP_POSITIVE_REGULATION_OF_ALPHA_BETA_T_CELL_PROLIFERATION
Mus musculus, MSigDB 2026.2.Mm, GO biological process

positive regulation of alpha-beta T cell proliferation

Exact source: GO:0046641

Members (28):
Blm, Ccr2, Cd244a, Cd24a, Cd28, Cd3e, Cd55, Cd55b, Cd80, Cd81, Il12a, Il12b, Il12rb1, Il12rb2, Il18, Il23a, Irgm1, Jak2, Ptpn22, Ptprc, Rasal3, Ripk2, Syk, Tgfbr2, Tnfsf4,
Tyk2, Xcl1, Zap70
